regulation of phosphorylation of RNA polymerase II C-terminal domain (GO:1901407)
Caenorhabditis elegans, WormEnrichr library GO Biological Process AutoRIF

Set type: genes linked to the term through PubMed papers that mention both

Genes (11):
ser-2, pie-1, spt-4, spt-5, ssup-72, dlk-1, cdk-9, ser-5, unc-44, hsf-1, sydn-1
